Organism: Caenorhabditis elegans
Source: Alliance of Genome Resources curated wild-type expression

Genes expressed here (3):
- lin-17 (Frizzled-4): (Nematoda Life Stage, in situ reporter) PMID:16631156
- lin-39 (Homeobox protein lin-39): (Nematoda Life Stage, in situ reporter) PMID:8101474
- ref-2 (Zinc finger transcription factor ref-2): (Nematoda Life Stage, immunohistochemistry) PMID:12091304

Structure: P5.p male
descendent cell of P5, posterior, in male.
Identifier: WBbt:0008120
Parent terms: is a P5.p; is a hyp7 precursor cell
